Ganglioside GM2 (d18:1/24:1(15Z))
Homo sapiens, Harmonizome dataset HMDB Metabolites of Enzymes

Link: http://www.hmdb.ca/metabolites/HMDB04942
Set type: metabolite
Association: protein-metabolite associations by manual literature curation
Measurement: association by literature curation

Genes (51):
- B3GALT4 (beta-1,3-galactosyltransferase 4)
- B3GALT5 (beta-1,3-galactosyltransferase 5)
- B3GNT5 (UDP-GlcNAc:betaGal beta-1,3-N-acetylglucosaminyltransferase 5)
- B4GALNT1 (beta-1,4-N-acetyl-galactosaminyltransferase 1)
- CD1A (CD1a molecule)
- CD1B (CD1b molecule)
- CD1C (CD1c molecule)
- CD1D (CD1d molecule)
- CD1E (CD1e molecule)
- CPTP (ceramide-1-phosphate transfer protein)
- GBA2 (glucosylceramidase beta 2)
- GBGT1 (globoside alpha-1,3-N-acetylgalactosaminyltransferase 1 (FORS blood group))
- GLB1 (galactosidase beta 1)
- GLTP (glycolipid transfer protein)
- GLTPD2 (glycolipid transfer protein domain containing 2)
- GM2A (ganglioside GM2 activator)
- GPAA1 (glycosylphosphatidylinositol anchor attachment 1)
- HEXA (hexosaminidase subunit alpha)
- HEXB (hexosaminidase subunit beta)
- LBP (lipopolysaccharide binding protein)
- LCT (lactase)
- NEU1 (neuraminidase 1)
- NEU2 (neuraminidase 2)
- NEU3 (neuraminidase 3)
- NEU4 (neuraminidase 4)
- NPC2 (NPC intracellular cholesterol transporter 2)
- PIGA (phosphatidylinositol glycan anchor biosynthesis class A)
- PIGB (phosphatidylinositol glycan anchor biosynthesis class B)
- PIGC (phosphatidylinositol glycan anchor biosynthesis class C)
- PIGF (phosphatidylinositol glycan anchor biosynthesis class F)
- PIGG (phosphatidylinositol glycan anchor biosynthesis class G (EMM blood group))
- PIGH (phosphatidylinositol glycan anchor biosynthesis class H)
- PIGK (phosphatidylinositol glycan anchor biosynthesis class K)
- PIGL (phosphatidylinositol glycan anchor biosynthesis class L)
- PIGM (phosphatidylinositol glycan anchor biosynthesis class M)
- PIGN (phosphatidylinositol glycan anchor biosynthesis class N)
- PIGO (phosphatidylinositol glycan anchor biosynthesis class O)
- PIGP (phosphatidylinositol glycan anchor biosynthesis class P)
- PIGQ (phosphatidylinositol glycan anchor biosynthesis class Q)
- PIGS (phosphatidylinositol glycan anchor biosynthesis class S)
- PIGT (phosphatidylinositol glycan anchor biosynthesis class T)
- PIGU (phosphatidylinositol glycan anchor biosynthesis class U)
- PIGV (phosphatidylinositol glycan anchor biosynthesis class V)
- PIGW (phosphatidylinositol glycan anchor biosynthesis class W)
- PIGX (phosphatidylinositol glycan anchor biosynthesis class X)
- PIGY (phosphatidylinositol glycan anchor biosynthesis class Y)
- PIGZ (phosphatidylinositol glycan anchor biosynthesis class Z (Gwada blood group))
- PLEKHA8 (pleckstrin homology domain containing A8)
- PLEKHA8P1 (pleckstrin homology domain containing A8 pseudogene 1)
- ST3GAL5 (ST3 beta-galactoside alpha-2,3-sialyltransferase 5)
- ST8SIA1 (ST8 alpha-N-acetyl-neuraminide alpha-2,8-sialyltransferase 1)
